Organism: Homo sapiens
Source: Enrichr library PFOCR Pathways 2023
Set type: genes read from a pathway figure of a published paper
Resource: https://pfocr.wikipathways.org/

Genes (9):
- EGFR (epidermal growth factor receptor)
- CCN2 (cellular communication network factor 2)
- BMP4 (bone morphogenetic protein 4)
- EGF (epidermal growth factor)
- ARHGAP29 (Rho GTPase activating protein 29)
- SRC (SRC proto-oncogene, non-receptor tyrosine kinase)
- LPAR3 (lysophosphatidic acid receptor 3)
- TAFAZZIN (tafazzin, phospholipid-lysophospholipid transacylase)
- AXL (AXL receptor tyrosine kinase)

Gene set: PMC5923370 F3
Study: PMC5923370
